Organism: Homo sapiens
Source: Enrichr library Rummagene kinases
Set type: gene sets mined from supplementary tables of open-access papers
Resource: https://rummagene.com/

Genes (10):
PAK3, WASF2, FHOD3, DOCK1, MAP2, PTK2, CDKN2A, MYLK, GIT1, PAK1

Gene list: PMC8504051-40364 2021 330 MOESM3 ESM.xlsx-FAK-GENES PTK2
Study: PMC8504051
